GO term: radial spoke stalk
Species: Homo sapiens
Database: Gene Ontology annotations
Description: Protein complex forming the elongated portion of the radial spoke between the base which binds to the A-tubule of each microtubule outer doublet and the neck which connects to the spoke head within the ciliary or flagellum axoneme.
Identifier: GO:0001536
Parent terms: is a protein-containing complex; part of radial spoke
Aspect: cellular component
Evidence codes: ISS sequence or structural similarity

Genes annotated directly (3):
- CFAP251 (cilia and flagella associated protein 251): colocalizes with, ISS
- CFAP61 (cilia and flagella associated protein 61): colocalizes with, ISS
- CFAP91 (cilia and flagella associated protein 91): colocalizes with, ISS
